microRNA set: negative regulation of transcription involved in G1/S transition of mitotic cell cycle (GO:0071930)
Species: Mus musculus
Database: miEAA, GO Annotations indirect mature

microRNAs (25):
- mmu-miR-122-5p
- mmu-miR-124-3p
- mmu-miR-128-3p
- mmu-miR-17-5p
- mmu-miR-1b-5p
- mmu-miR-297b-3p
- mmu-miR-301b-3p
- mmu-miR-320-3p
- mmu-miR-329-3p
- mmu-miR-335-5p
- mmu-miR-342-3p
- mmu-miR-362-3p
- mmu-miR-377-3p
- mmu-miR-466a-3p
- mmu-miR-466b-3p
- mmu-miR-466c-3p
- mmu-miR-466d-3p
- mmu-miR-466e-3p
- mmu-miR-466f-3p
- mmu-miR-466i-3p
- mmu-miR-466m-3p
- mmu-miR-466o-3p
- mmu-miR-466p-3p
- mmu-miR-467g
- mmu-miR-717
